# ZNF692

Organism: Homo sapiens
Source: miEAA, NPInter mature

microRNAs (31):
- hsa-miR-4306
- hsa-miR-22-3p
- hsa-miR-377-3p
- hsa-miR-129-5p
- hsa-miR-138-2-3p
- hsa-miR-491-3p
- hsa-miR-379-3p
- hsa-miR-449b-3p
- hsa-miR-330-3p
- hsa-miR-199a-5p
- hsa-miR-3129-5p
- hsa-miR-296-3p
- hsa-miR-34c-5p
- hsa-miR-199b-5p
- hsa-miR-342-3p
- hsa-miR-28-3p
- hsa-miR-326
- hsa-miR-34a-3p
- hsa-miR-520f-3p
- hsa-miR-185-3p
- hsa-miR-129-2-3p
- hsa-miR-1224-3p
- hsa-miR-708-3p
- hsa-miR-542-3p
- hsa-miR-760
- hsa-miR-4644
- hsa-miR-532-3p
- hsa-miR-3139
- hsa-miR-152-3p
- hsa-miR-31-5p
- hsa-miR-449a
